# PMC8851354-Table 6.xlsx-STAT3-bound Genes GM12878-Supplementary Table 6 STAT3-bound Unique Genes In GM12878 Cells STAT3

Organism: Homo sapiens
Source: Enrichr library Rummagene transcription factors
Set type: gene sets mined from supplementary tables of open-access papers
Resource: https://rummagene.com/

Genes (1760):
AAMP, AASDH, ABCB1, ABCC6, ABCD2, ABHD12, ABHD16B, ABLIM1, ABR, ABTB2, ACOT7, ACOT9, ACOXL, ACP5, ACSF3, ACSL4, ACSL6, ACTA1, ACTB, ACTR3, ACTR6, ACYP2, ADAM12, ADAM15, ADAM19,
ADAMTSL4, ADAP1, ADARB1, ADCY2, ADGRE2, ADGRE5, ADGRG5, ADGRV1, ADNP, ADO, ADORA2B, ADRM1, ADTRP, AFF1, AGBL3, AGO2, AGPAT3, AGPAT5, AGRN, AHI1, AHR, AHRR, AICDA, AIM2, AIP,
AKAP13, AKAP7, AKIRIN2, AKNA, ALDH16A1, ALDH1B1, ALG10, ALG10B, ALKBH2, ALKBH3, ALOX5AP, ALPK2, AMN1, ANG, ANK1, ANK2, ANK3, ANKRD11, ANKRD13A, ANKRD28, ANKRD33B, ANKRD46, ANKRD55, ANKS1B, ANO8,
ANXA11, ANXA2R, ANXA3, ANXA6, AP1G1, AP1S3, AP3D1, AP3S2, APBB1, APBB1IP, APOL1, APOL2, APOL6, ARAP1, ARFGAP3, ARHGAP17, ARHGAP18, ARHGAP22, ARHGAP24, ARHGAP25, ARHGAP26, ARHGAP42, ARHGEF18, ARHGEF28, ARHGEF3,
ARHGEF4, ARID1A, ARID1B, ARID3A, ARID5B, ARL14, ARL6IP5, ARMC7, ARMC9, ARSB, ASB2, ASB4, ASB7, ASCC1, ASGR2, ASPH, ATF3, ATF7IP, ATF7IP2, ATG10, ATG4C, ATG5, ATL2, ATOX1, ATP10B,
ATP1A1, ATP2B1, ATP2B4, ATP2C1, ATP6V0C, ATP6V1C2, ATP6V1H, ATP8B1, ATP8B2, ATP9B, ATXN1, ATXN10, ATXN1L, ATXN7L1, AUH, AURKAIP1, AUTS2, AXDND1, AZIN2, B3GALNT1, B3GNT2, B4GALNT4, B4GALT5, B4GALT6, BACH1,
BACH2, BAG4, BAK1, BANK1, BANP, BARD1, BATF, BATF3, BBS10, BCAR3, BCAS1, BCAT1, BCL11A, BCL2, BCL2A1, BCL2L10, BCL2L14, BCL3, BCL6, BCL9L, BEND4, BET1, BFSP2, BHLHA15, BHLHE40,
BICD1, BIN1, BIRC3, BLK, BMP5, BMPR1A, BMS1, BORCS6, BPGM, BRD8, BRIP1, BRIX1, BRMS1L, BTAF1, BTC, BTD, BTG2, BTLA, BTRC, BUB1, BUB3, BZW1, C1RL, CA8, CAB39L,
CABLES1, CACNA1A, CACNA2D4, CACNB2, CADM1, CALCOCO2, CAMK2D, CAMKMT, CAPS2, CARD10, CARM1, CASC3, CASP8, CATSPER3, CATSPERG, CBFA2T3, CBLB, CBX6, CCDC126, CCDC32, CCDC34, CCDC39, CCDC69, CCDC71L, CCDC80,
CCDC88A, CCDC88C, CCL1, CCL18, CCL22, CCL3, CCL3L1, CCL3L3, CCNL1, CCR6, CCR7, CCR9, CCSER1, CD164, CD180, CD226, CD34, CD37, CD5, CD55, CD69, CD70, CD83, CDC123, CDC42SE2,
CDCA7L, CDH1, CDH13, CDK14, CDK6, CDKAL1, CDR2, CDV3, CELF2, CENPM, CENPT, CENPU, CEP162, CEP72, CEP97, CERS6, CFAP161, CFAP20DC, CFAP221, CFAP251, CFAP263, CFAP299, CFAP54, CFLAR, CGGBP1,
CHD1, CHD7, CHEK2, CHGB, CHL1, CHN2, CHRAC1, CHST10, CHST11, CHST15, CHST7, CIAO2A, CIITA, CLDN12, CLDN14, CLDN18, CLDN23, CLEC16A, CLEC1A, CLEC2D, CLEC7A, CLIC5, CLINT1, CLIP2, CLN3,
CLNK, CLNS1A, CMIP, CMKLR1, CMTM6, CMTM7, CNBD2, CNIH3, CNOT2, CNTNAP4, COA8, COBLL1, COG6, COL12A1, COL8A1, COLEC10, COLGALT2, COLQ, COMMD1, COMMD10, COP1, COPS4, COQ2, COQ8A, CORIN,
CORO1A, CPD, CPLANE1, CPS1, CPSF6, CRADD, CRB2, CREB3L2, CREB5, CREM, CRIPT, CSK, CSMD3, CSNK1G1, CSTF2T, CTH, CTIF, CTLA4, CTNNA3, CTSC, CTSZ, CTU1, CUL3, CUX1, CWC22,
CWC25, CXCL11, CXCL13, CXCL17, CXCR3, CXCR4, CXXC5, CYB5R4, CYBA, CYP7B1, CYRIB, CYTH3, CYTIP, DAAM1, DAD1, DAP, DAPP1, DAZ1, DAZ2, DAZ3, DAZ4, DAZL, DBI, DCC, DCLRE1C,
DCP1A, DCP2, DDIT4, DDX47, DDX6, DEF6, DEGS1, DENND1A, DENND3, DEPP1, DFFA, DGKB, DGLUCY, DHRS2, DHRSX, DHTKD1, DHX8, DIAPH1, DIPK1A, DIPK2A, DLEC1, DLGAP1, DMD, DMGDH, DMRT1,
DNAH17, DNAH7, DNAI2, DNAJA2, DNAJB1, DNAJB12, DNAJC12, DNAJC18, DNAJC27, DNAJC5B, DNAJC8, DNASE1L3, DNM3, DNMBP, DNMT3A, DOCK10, DOCK2, DOK5, DPP4, DPP9, DRAM1, DRC10, DSCAML1, DST, DTHD1,
DTNA, DTNB, DTX1, DTX3L, DUSP10, DUSP16, DUSP2, DUSP22, DUSP4, DUSP5, DYM, DYNC1I1, DYRK1B, E2F7, E2F8, EBF1, ECHDC3, EDC4, EDN1, EEA1, EEF1A1, EEF1A1P5, EEIG2, EFHC1, EFNA5,
EFR3A, EGLN3, EGR2, EHD1, EHMT1, EIF1AD, EIF2AK3, EIF2B4, EIF3H, EIF3M, EIF4G3, EIF5, EIPR1, ELAVL3, ELK3, ELL2, ELL3, ELOVL5, EMCN, EMP3, ENC1, ENPP6, ENTPD1, EPAS1, EPC1,
EPG5, EPHB1, EPRS1, EPS15, EPS15L1, EPSTI1, EPYC, ERCC1, ERCC6L2, ERP44, ESF1, ESR1, ESRRG, ESYT1, ETFBKMT, ETS1, ETV6, EXOC6, EXPH5, EZH1, F13A1, F2R, F8, FADD, FAM107B,
FAM117A, FAM13B, FAM156A, FAM156B, FAM161A, FAM187B, FAM204A, FAM3C, FAM81A, FANCA, FANCE, FANCF, FANCM, FARP2, FASLG, FAXC, FBXO24, FBXO33, FBXW10, FBXW10B, FBXW11, FCER2, FCHSD2, FFAR2, FGD6,
FGF11, FGF12, FGFR1OP2, FGGY, FGR, FHIT, FLRT3, FLT1, FMNL1, FNBP1, FNDC3A, FNDC3B, FNIP2, FOXJ1, FOXK2, FOXN3, FOXO1, FOXO3, FOXP1, FRA10AC1, FRMD4A, FRMD4B, FRMPD2, FRMPD2B, FURIN,
FXYD5, FYN, G6PC3, GAB1, GABBR2, GALE, GALNT1, GALNT10, GALNT2, GAREM2, GARNL3, GATA3, GATAD2B, GBE1, GBP1, GBP2, GBP3, GC, GCLC, GCNT1, GCSAM, GDA, GFI1, GFOD1, GGPS1,
GIPR, GLDC, GLDN, GLI3, GLT1D1, GMPR, GNA12, GNA13, GNAQ, GNAS, GNG7, GOLGA5, GOLGB1, GOLT1B, GOPC, GPATCH2, GPATCH2L, GPCPD1, GPM6A, GPR132, GPR137, GPR137B, GPR141, GPR149, GPR15,
GPR155, GPR174, GPR25, GPR55, GPR88, GRAMD1A, GRAMD2A, GRAP2, GRHPR, GRIN2A, GRIN2B, GRIN2D, GRM7, GRM8, GRN, GRPR, GSDMD, GTF2E2, GTF2I, GTF3C6, GTSF1L, GUCY2F, GUSB, H1-2, H2BC13,
H2BC18, HAVCR1, HBE1, HBP1, HCAR1, HCN1, HCN2, HCRTR1, HDAC4, HDAC9, HDHD3, HEATR1, HECTD1, HECTD4, HECW1, HECW2, HELLS, HERC3, HERC6, HES1, HHAT, HHEX, HIF1AN, HIPK2, HIVEP1,
HIVEP2, HIVEP3, HJV, HLX, HMCES, HMOX1, HNRNPA3, HNRNPD, HNRNPLL, HOOK2, HPGD, HSD17B4, HSP90B1, HSP90B2P, HTR2A, HTRA2, HTT, HVCN1, ICAM1, ICOS, IDO2, IER5, IFI44L, IFNA1, IFNA10,
IFNA13, IFNA14, IFNA16, IFNA17, IFNA2, IFNA21, IFNA4, IFNA5, IFNA6, IFNA7, IFNA8, IGF1R, IGF2R, IGLL1, IGLL5, IKZF1, IKZF2, IKZF3, IL10, IL10RA, IL12RB2, IL16, IL17F, IL19, IL1R1,
IL1R2, IL20RA, IL23R, IL2RA, IL2RB, IL36R, IL4I1, IL5, ILDR1, ILF3, ILRUN, ING2, INHBA, INO80C, INPP4A, INPP5A, INPP5D, INPP5F, INSIG1, INSIG2, INSR, INTS10, INTS12, INTS7, INTU,
IPCEF1, IPO4, IPO7, IQCH, IQGAP1, IQGAP2, IRAG2, IRF1, IRF2, IRF2BPL, IRF4, IRF5, IRF9, ISCU, ISG15, ISG20, ISX, ITGA1, ITGAL, ITIH6, ITPR1, ITPR2, JAK3, JAKMIP1, JAML,
JARID2, JCHAIN, JUN, KANSL3, KCNJ3, KCNK1, KCNK16, KCNN4, KCNQ5, KCNS1, KCNS2, KDM2A, KDM2B, KDM4C, KIAA1217, KIF13B, KIF6, KLF2, KLF6, KLF7, KLF9, KLHDC10, KLHDC7B, KLHL6, KPNA1,
KPNA6, KREMEN1, KRI1, KRR1, KSR1, L3MBTL4, LAMA2, LAMC1, LAMP3, LAPTM5, LARGE1, LCORL, LDHA, LGSN, LHFPL2, LHX2, LIMA1, LIME1, LIMS1, LINS1, LIX1, LMNA, LMO7, LNPEP, LNX1,
LPIN1, LPP, LRP12, LRP4, LRP5, LRP6, LRRC4C, LRRC61, LRRC8B, LRRK2, LSP1, LY75, LY75-CD302, LYL1, LYN, LZTFL1, M1AP, MACF1, MACROD2, MAK16, MALT1, MAML1, MAML2, MAN2A1, MAP1LC3B,
MAP1LC3B2, MAP2K5, MAP3K10, MAP3K4, MAP3K7, MAP3K8, MAP4K4, MAPK1, MAPK1IP1L, MAPK8, MAPKAP1, MAPKAPK2, MARCKS, MARK3, MARS1, MARVELD3, MB21D2, MBD2, MBL2, MBNL1, MBOAT1, MBOAT2, MCPH1, MCTP1, MCTP2,
MDC1, MDFIC, MDGA2, ME3, MEAK7, MED15, MED16, MED20, MED26, MEF2A, MEF2C, METTL16, METTL25B, METTL9, MFAP1, MFAP5, MFGE8, MGAT5, MICAL3, MIDEAS, MIIP, MINDY4, MIPEP, MIS18BP1, MLANA,
MLEC, MLLT1, MLLT10, MMP20, MMP7, MNDA, MOB1A, MOB3A, MON1B, MOXD1, MPEG1, MRPL36, MRPS24, MRPS30, MRPS31, MS4A1, MS4A4A, MS4A4E, MSC, MSH3, MSI2, MTA3, MTDH, MTERF4, MTHFD2,
MTMR12, MTSS1, MUC1, MUSK, MVP, MXD4, MYBL2, MYCBP2, MYH9, MYLIP, MYO1D, MYO1E, MYO1G, MYO5A, MYO9A, MYO9B, MYOCOS, MYOF, MYOM1, MYPN, NAA11, NAB1, NABP1, NADK, NAMPT,
NANOG, NANOGP1, NANOGP8, NAT10, NAV3, NBAS, NCALD, NCK1, NCOA2, NCOA6, NCOR2, NDUFS7, NECTIN1, NEDD4L, NEDD9, NEGR1, NEK10, NEK6, NEK7, NELL2, NEMF, NET1, NEU4, NEURL3, NF2,
NFATC1, NFIC, NFKB1, NFKBIZ, NFX1, NHLRC3, NIBAN3, NID1, NIPAL1, NLGN4X, NLGN4Y, NLK, NLRC5, NLRP3, NLRP6, NME1, NME7, NME8, NMT2, NOL11, NOL12, NOL8, NOPCHAP1, NPAS4, NPFFR2,
NR3C1, NRG4, NRP2, NRSN1, NSA2, NSMAF, NSMCE2, NSUN6, NT5C1A, NTRK2, NUAK2, NUCB2, NUDT13, NUDT8, NUF2, NUFIP1, NUMB, NUP210, NUP214, NUP98, NXPE3, OAS1, OAT, ODF1, OGDH,
OGT, OPCML, OPN3, OR2V1, OR4F17, OR4F4, OR4F5, OSBPL3, OSCP1, OTUD5, OXCT1, P2RX7, P2RY1, P2RY10, PACS1, PAFAH1B1, PALM2AKAP2, PAN3, PAOX, PARD3, PARP1, PARP9, PARVB, PATJ, PAWR,
PBDC1, PDCD1LG2, PDCD6IP, PDCD7, PDE1C, PDE3B, PDE4B, PDE8B, PDHX, PDLIM1, PDZK1, PDZK1P1, PEX2, PFDN4, PFKM, PFN1, PGGT1B, PHGDH, PHLDA1, PIEZO2, PIGL, PIGO, PIGR, PIGX, PIK3C3,
PIK3CG, PIK3R1, PIK3R2, PIK3R4, PIK3R5, PIK3R6, PIKFYVE, PIP4K2A, PITPNB, PITPNC1, PJA2, PKD1L1, PKNOX1, PLCG1, PLCG2, PLCL2, PLEC, PLEK, PLEKHA2, PLEKHA7, PLEKHG1, PLEKHJ1, PLGRKT, PLK1, PLK3,
PLS3, PLXDC2, PLXNC1, PMAIP1, PMF1, PMF1-BGLAP, PNO1, PNOC, PNRC1, POC5, POFUT3, POLD4, POLG, POLI, POLK, POLR1A, POLR2H, POLR3B, POLRMT, POU2F2, POU2F3, PPA2, PPAN, PPAN-P2RY11, PPARGC1A,
PPCDC, PPEF1, PPP1R12B, PPP1R16B, PPP1R2, PPP1R2B, PPP1R2P1, PPP2R5C, PPP3CC, PPP6R1, PPTC7, PRAG1, PRCC, PRCD, PRCP, PRDM1, PRDM10, PRDM7, PRDM9, PREP, PREX1, PRF1, PRKAR1A, PRKCB, PRKCE,
PRKCH, PRKCI, PRKDC, PRLR, PRMT6, PRPF19, PRPSAP2, PRSS1, PRSS2, PRSS3, PRSS3P2, PSAP, PSMA6, PSMB3, PSMB4, PSMC2, PSMD14, PSMD8, PSMD9, PTAFR, PTCD1, PTCH1, PTDSS1, PTDSS2, PTEN,
PTGER4, PTGIS, PTGR3, PTH1R, PTMA, PTP4A1, PTP4A2, PTPA, PTPN1, PTPN2, PTPN3, PTPRC, PTPRCAP, PTPRE, PTPRG, PTPRM, PTPRO, PTTG1IP2, PUDP, PUM1, PYHIN1, QKI, QPCT, QPCTL, R3HCC1L,
RAB11A, RAB11FIP1, RAB1B, RAB1C, RAB2A, RAB30, RAB31, RAB3GAP2, RAB43, RAB9A, RABEP1, RABEP2, RACGAP1, RAD23B, RAD51B, RAD52, RAD54B, RAF1, RAG1, RALB, RALGAPA1, RALGAPA2, RALGPS1, RALYL, RAP1A,
RAP2A, RAPGEF1, RARA, RASA3, RASA4, RASA4B, RASGRP3, RASSF10, RASSF6, RB1, RBKS, RBL1, RBM20, RBM26, RBM33, RBM44, RBM47, RBPJ, RCOR1, REG3G, RELT, RERE, REV3L, RFFL, RFTN1,
RFX2, RFX3, RFX7, RGS1, RGS12, RGS13, RGS14, RGS17, RGS20, RGS6, RGS9, RGSL1, RHOBTB3, RHOH, RHOU, RIC8B, RIN1, RIN3, RIPOR2, RLF, RMI2, RNASE10, RNF111, RNF122, RNF144A,
RNF144B, RNF145, RNF149, RNF152, RNF157, RNF19A, RNF213, RNGTT, ROBO1, RORA, RPL27, RPL3, RPL38, RPN1, RPRD1B, RPS19BP1, RPS6KA2, RPS7, RPS9, RPTOR, RREB1, RRM1, RRM2, RSBN1, RSPO2,
RTL3, RTTN, RUBCN, RUNX1, RWDD4, RXRA, RYBP, RYR1, S1PR2, SACK1D, SAMD12, SAMD15, SAMD4A, SAMSN1, SATB2, SAXO1, SAXO6, SBF2, SCAF11, SCAMP4, SCAPER, SCARA5, SCARB1, SCARB2, SCFD2,
SCGB1C1, SCGB1C2, SCIMP, SCNN1B, SCRG1, SCUBE2, SCYL3, SEC14L1, SEC23A, SEC61B, SELENOS, SELPLG, SEMA4B, SEMA4D, SEPHS2, SEPTIN10, SEPTIN2, SEPTIN6, SEPTIN9, SERINC5, SERPINB6, SERPINI1, SERTAD2, SETBP1, SF3A3,
SFMBT1, SFMBT2, SFT2D3, SGK1, SGMS1, SH3BP2, SH3BP5, SH3KBP1, SHANK2, SHC4, SHISA9, SHROOM3, SIAH1, SIGLEC14, SIGLEC5, SIK3, SIM1, SIN3A, SIPA1L1, SIPA1L3, SIRPD, SIRT6, SKAP1, SLAIN1, SLAMF1,
SLAMF7, SLC10A2, SLC12A3, SLC13A1, SLC14A2, SLC17A2, SLC17A7, SLC1A1, SLC24A4, SLC25A10, SLC25A19, SLC25A44, SLC25A46, SLC25A51, SLC25A52, SLC28A1, SLC29A3, SLC2A14, SLC2A3, SLC2A5, SLC33A1, SLC35D4, SLC35F3, SLC35F5, SLC35F6,
SLC37A1, SLC37A2, SLC38A1, SLC39A10, SLC39A13, SLC41A2, SLC43A3, SLC44A2, SLC47A1, SLC47A2, SLC7A7, SLC9A7, SLC9A8, SLCO3A1, SLCO5A1, SLU7, SLX4IP, SMAD3, SMAD6, SMAP1, SMAP2, SMARCA2, SMARCD2, SMARCE1, SMC3,
SMC6, SMG1, SMG6, SMG9, SMIM12, SMIM14, SMIM3, SMLR1, SMNDC1, SMURF2, SNAI2, SNAI3, SND1, SNN, SNRPB, SNRPE, SNX10, SNX25, SNX29, SNX29P2, SNX30, SNX5, SNX9, SOCS3, SOD1,
SORCS1, SORL1, SOX4, SP100, SP4, SPARC, SPATA13, SPATA2L, SPATA3, SPCS3, SPDYA, SPG11, SPHK2, SPHKAP, SPIN4, SPINK2, SPN, SPOCK3, SPPL3, SPRED2, SPRYD7, SPTAN1, SPTBN1, SREBF2, SRGAP2,
SSBP3, SSH2, SSPN, SSUH2, ST3GAL1, ST3GAL2, ST6GAL1, ST6GALNAC3, ST6GALNAC4, ST8SIA4, ST8SIA6, STAM, STAP1, STARD13, STAT1, STAT2, STAT3, STAT5B, STEAP1, STEAP1B, STIM2, STK17B, STK24, STK25, STK35,
STK38L, STK4, STMN2, STT3B, STX11, STX7, STX8, SUB1, SULF1, SULF2, SUN1, SUSD1, SUSD4, SV2C, SVIL, SVOP, SYCE2, SYCP2L, SYK, SYNE1, SYNE2, SYNE3, SYPL1, SYS1, SYT1,
SYT2, SYT7, SYTL3, TACC1, TACSTD2, TAF11, TAF1B, TAGAP, TANK, TAOK3, TARBP1, TARS2, TASOR, TATDN2, TBC1D1, TBC1D22A, TBC1D5, TBC1D9, TBL1X, TBL1XR1, TBL1Y, TBPL1, TCEANC, TCERG1, TCF4,
TCF7, TCF7L2, TCTN1, TDRD7, TENM1, TENT4A, TENT4B, TENT5C, TEP1, TERB2, TET2, TEX14, TEX44, TEX9, TFB1M, TFEB, THADA, THBS1, THEMIS2, THSD7A, TIAM1, TIAM2, TICRR, TIFA, TIMMDC1,
TINF2, TIPARP, TIPE1, TJP2, TK2, TLE4, TLR1, TM9SF2, TMCC2, TMED7, TMED7-TICAM2, TMEFF2, TMEM100, TMEM106B, TMEM114, TMEM121, TMEM123, TMEM126B, TMEM131, TMEM131L, TMEM140, TMEM154, TMEM156, TMEM163, TMEM184B,
TMEM200C, TMEM230, TMEM243, TMEM26, TMEM268, TMEM40, TMEM41A, TMEM63C, TMSB4X, TMTC1, TMTC2, TNFAIP1, TNFRSF13C, TNFRSF8, TNFSF10, TNFSF13B, TNFSF4, TNIK, TNIP2, TNKS, TOM1, TOMM20, TOPBP1, TOX2, TOX4,
TP73, TPD52, TRAF1, TRAF3, TRAFD1, TRANK1, TREH, TREM1, TRERF1, TRIB1, TRIM24, TRIM69, TRIP12, TRIP4, TRMT1, TRPA1, TRPS1, TSACC, TSC22D3, TSHZ2, TSNAXIP1, TSPAN14, TSPAN18, TSPAN5, TSSC4,
TSTD2, TTC39C, TTC7A, TTC9, TTF2, TUT1, TVP23A, TXNL4A, UBA5, UBAC2, UBALD2, UBASH3A, UBC, UBE2E1, UBE2G1, UBE2H, UBE2L3, UBE2L5, UBE2L6, UBE2QL1, UBE3A, UBR5, UBXN2A, UGT8, UIMC1,
ULK4, UNC5C, UPF2, UPP1, UQCC6, USP20, USP25, USP3, USP32, USP36, USP4, USP48, USP53, USP6, USP7, USP9X, USPL1, UST, VANGL2, VASH1, VAV3, VDAC1, VGLL4, VIRMA, VMP1,
VOPP1, VPS13B, VPS25, VPS51, VPS72, VTA1, VTI1A, VWA5A, VWC2, WDFY2, WDFY4, WDPCP, WDR74, WDR91, WFDC3, WIPI2, WNK1, WNT16, WNT2B, WNT5B, WRAP73, WWOX, WWTR1, XKRX, XPNPEP1,
XYLT1, YAE1, YWHAQ, YWHAZ, ZBED5, ZBTB11, ZBTB17, ZBTB32, ZBTB38, ZBTB4, ZBTB41, ZBTB7B, ZC3H12C, ZC3H15, ZCCHC7, ZCRB1, ZCWPW1, ZCWPW2, ZDHHC14, ZDHHC17, ZDHHC9, ZEB1, ZFAND6, ZFP36, ZFP36L1,
ZFP36L2, ZFP64, ZFPM2, ZFYVE26, ZMAT3, ZMYM2, ZMYND8, ZNF217, ZNF250, ZNF267, ZNF280D, ZNF3, ZNF318, ZNF365, ZNF418, ZNF420, ZNF462, ZNF473, ZNF580, ZNF608, ZNF609, ZNF648, ZNF703, ZNF764, ZNF791,
ZNG1A, ZNG1B, ZNG1C, ZNG1E, ZNG1F, ZNRF2, ZNRF3, ZPBP2, ZPLD1, ZSCAN20

Study: PMC8851354
